Organism: Homo sapiens
Source: Harmonizome dataset PFOCR Pathway Figure Associations 2024
Set type: pathway
Association: protein-pathway associations extracted from figures in published literature
Measurement: association by literature curation

Genes (9):
GRB2 TSC2 PTEN IRS1 RHEB PDK1 BAD TSC1 IRS2

Gene list: PMC2854249__F2
Mammalian autophagy: core molecular machinery and signaling regulation (Pathway Figure Optical Character Recognition, )
Study: PMC2854249
Link: https://pfocr.wikipathways.org/figures/PMC2854249__F2.html
